# Dilated fourth ventricle

Organism: Homo sapiens
Source: Human Phenotype Ontology gene annotations

An abnormal dilatation of the fourth cerebral ventricle.

Genes with this phenotype in their diseases (41):
- C2CD3 (C2 domain containing 3 centriole elongation regulator): Orofaciodigital syndrome type 14 (ORPHA:434179, frequent)
- PUM1 (pumilio RNA binding family member 1): neurodevelopmental disorder with motor abnormalities, seizures, and facial dysmorphism (OMIM:620719, 1/1)
- TUBA1A (tubulin alpha 1a): Lissencephaly due to TUBA1A mutation (ORPHA:171680, frequent)
- WLS (Wnt ligand secretion mediator): Zaki syndrome (OMIM:619648, 2/5)
- GRM1 (glutamate metabotropic receptor 1): autosomal recessive spinocerebellar ataxia 13 (OMIM:614831, 4/7)
- GMPPB (GDP-mannose pyrophosphorylase B): Congenital muscular dystrophy with cerebellar involvement (ORPHA:370959, frequent)
- NIPA2 (NIPA magnesium transporter 2): 15q11.2 microdeletion syndrome (ORPHA:261183, very rare)
- INTS11 (integrator complex subunit 11): neurodevelopmental disorder with motor and language delay, ocular defects, and brain abnormalities (OMIM:620428, 1/1)
- FKRP (fukutin related protein): Congenital muscular dystrophy with cerebellar involvement (ORPHA:370959, frequent)
- MAPKAPK5 (MAPK activated protein kinase 5): neurocardiofaciodigital syndrome (OMIM:619869, 1/3)
- TMEM67 (transmembrane protein 67): Joubert syndrome 6 (OMIM:610688, 1/5)
- ZIC4 (Zic family zinc finger 4): Isolated Dandy-Walker malformation (ORPHA:217, frequent)
- TUBG1 (tubulin gamma 1): 15q11.2 microdeletion syndrome (ORPHA:261183, very rare)
- ATXN1 (ataxin 1): spinocerebellar ataxia type 1 (OMIM:164400)
- POMGNT1 (protein O-linked mannose N-acetylglucosaminyltransferase 1 (beta 1,2-)): Congenital muscular dystrophy with cerebellar involvement (ORPHA:370959, frequent)
- CASK (calcium/calmodulin dependent serine protein kinase): syndromic X-linked intellectual disability Najm type (OMIM:300749)
- RAC1 (Rac family small GTPase 1): intellectual developmental disorder, autosomal dominant 48 (OMIM:617751, 1/6)
- EXOC2 (exocyst complex component 2): neurodevelopmental disorder with dysmorphic facies and cerebellar hypoplasia (OMIM:619306, 1/3)
- PMM2 (phosphomannomutase 2): PMM2-congenital disorder of glycosylation (OMIM:212065, 2/3)
- RBMX (RNA binding motif protein X-linked): Severe X-linked intellectual disability, Gustavson type (ORPHA:3078, frequent)
- USP9X (ubiquitin specific peptidase 9 X-linked): X-linked female restricted facial dysmorphism-short stature-choanal atresia-intellectual disability (ORPHA:480880, occasional)
- WARS2 (tryptophanyl tRNA synthetase 2, mitochondrial): WARS2-related combined oxidative phosphorylation defect (ORPHA:572798, occasional)
- LAMA1 (laminin subunit alpha 1): ataxia - intellectual disability - oculomotor apraxia - cerebellar cysts syndrome (OMIM:615960); Ataxia-intellectual disability-oculomotor apraxia-cerebellar cysts syndrome (ORPHA:370022, very frequent)
- POMT1 (protein O-mannosyltransferase 1): Congenital muscular dystrophy with cerebellar involvement (ORPHA:370959, frequent)
- EXOC3L2 (exocyst complex component 3 like 2): brain malformation renal syndrome (OMIM:620943, 2/3)
- ATXN2 (ataxin 2): spinocerebellar ataxia type 2 (OMIM:183090)
- PMPCA (peptidase, mitochondrial processing subunit alpha): autosomal recessive spinocerebellar ataxia 2 (OMIM:213200); Autosomal recessive cerebelloparenchymal disorder type 3 (ORPHA:1170, occasional)
- CLXN (calaxin): ciliary dyskinesia, primary, 53 (OMIM:620642, 1/3)
- ATXN3 (ataxin 3): Machado-Joseph disease (OMIM:109150); Machado-Joseph disease type 3 (ORPHA:276244, frequent); Machado-Joseph disease type 2 (ORPHA:276241, frequent); 1 more
- MEF2C (myocyte enhancer factor 2C): neurodevelopmental disorder with hypotonia, stereotypic hand movements, and impaired language (OMIM:613443, 2/6)
- MKS1 (MKS transition zone complex subunit 1): Meckel syndrome, type 1 (OMIM:249000, 3/3)
- ASNS (asparagine synthetase (glutamine-hydrolyzing)): congenital microcephaly - severe encephalopathy - progressive cerebral atrophy syndrome (OMIM:615574, 1/1)
- ZIC1 (Zic family zinc finger 1): Isolated Dandy-Walker malformation (ORPHA:217, frequent)
- B9D2 (B9 domain containing 2): Meckel syndrome, type 10 (OMIM:614175, 1/1)
- MRE11 (MRE11 double strand break repair nuclease): Ataxia-telangiectasia-like disorder (ORPHA:251347, frequent)
- POMT2 (protein O-mannosyltransferase 2): Congenital muscular dystrophy with cerebellar involvement (ORPHA:370959, frequent)
- TUBB (tubulin beta class I): complex cortical dysplasia with other brain malformations 6 (OMIM:615771, 1/3)
- POMK (protein O-mannose kinase): Congenital muscular dystrophy with cerebellar involvement (ORPHA:370959, frequent)
- NIPA1 (NIPA magnesium transporter 1): 15q11.2 microdeletion syndrome (ORPHA:261183, very rare)
- COX20 (cytochrome c oxidase assembly factor COX20): mitochondrial complex IV deficiency, nuclear type 11 (OMIM:619054)
- RNU12 (RNA, U12 small nuclear): autosomal recessive spinocerebellar ataxia 33 (OMIM:620208, 5/5)

Further genes annotated to more specific terms (133):
CPT2 SMARCE1 GJB6 FLVCR2 PHGDH KRAS ATP6V1E1 ATP6V0A2 BUB1 GPC3 SLC18A3 CEP57 TMEM216 MUSK IGF2 DAG1 SMARCD1 MAB21L1 CHD7 CCDC22 WASHC5 SMARCA4 FKTN EVC2 HRAS
CEP120 FAR1 TRIP13 BLTP1 ATP6V1B2 DOK7 TXNDC15 SOX11 CEP290 NPHP3 CSF1R GTPBP2 ESCO2 SEMA3E KCNQ1 RPGRIP1L KIF7 OFD1 CSPP1 TBC1D24 B4GAT1 DPF2 RXYLT1 HYLS1 ATP6V1A
BUB1B VPS51 AFF3 WDR35 ASXL1 DHCR7 TCTN1 WDR73 PGAP2 DPH2 SOX4 GLDN ARID1A DYNC2I1 TCTN2 DYNC2H1 TBC1D32 KIF5A LARGE1 ARID2 B4GALT1 RNF113A B9D1 DDX3X SMARCC2
NRAS KIAA0586 AP1S2 GPC4 MTM1 MAGEL2 TMEM107 GJB2 DENND5A KIF21A TMEM138 COL4A1 PLCH1 ARMC9 KCNQ1OT1 PLG VPS35L PIEZO2 IFT80 DYNC2I2 B3GALNT2 SMARCB1 INPP4A TMEM231 RPGRIP1
EVC POGZ CDKN1C TMEM237 POLR3A EBP PIGN POMGNT2 GeneID:105259599 GTF3C3 NUP88 POLR1A CRPPA TCTN3 MID1 COG8 CDC42 DPYSL5 FTO CC2D2A BCOR ARID1B WDR81 RAPSN GLI3
SLC35A2 FGFR1 MYOD1 BUB3 DPH1 ALG3 SMG9 PPP1CB

Identifier: HP:0002198
Synonyms: Enlarged fourth ventricle
Parent terms: is a Ventriculomegaly; is a Abnormal fourth ventricle morphology
Child terms with annotated genes: Dandy-Walker malformation (150)
